# Azamethiphos

Organism: Homo sapiens
Source: DSigDB
Evidence: PubChem bioassay activity

Targets (5):
- AHR (aryl hydrocarbon receptor): AhR Potency (uM) 37.1186 uM; Potency 43.2771 uM
- AR (androgen receptor): Potency 48.5577 uM; AR Potency (uM) 54.4827 uM
- CYP19A1 (cytochrome P450 family 19 subfamily A member 1): Potency 19.3312 uM
- NFE2L2 (NFE2 like bZIP transcription factor 2): Ratio Potency (uM) 15.956 uM; Potency 27.306 uM
- NR1H4 (nuclear receptor subfamily 1 group H member 4): Potency 54.941 uM
